# PMC8168470-Table 5.xlsx-Casp-4 GSDMD up-GSE50096-muscle4d

Organism: Homo sapiens
Source: Enrichr library Rummagene signatures
Set type: gene sets mined from supplementary tables of open-access papers
Resource: https://rummagene.com/

Labelled up (11):
- ALDOC (aldolase, fructose-bisphosphate C)
- BCAT1 (branched chain amino acid transaminase 1)
- CAPG (capping actin protein, gelsolin like)
- ECM1 (extracellular matrix protein 1)
- FABP5 (fatty acid binding protein 5)
- FABP5P3 (fatty acid binding protein 5 pseudogene 3)
- FGL2 (fibrinogen like 2)
- GSTO1 (glutathione S-transferase omega 1)
- LYN (LYN proto-oncogene, Src family tyrosine kinase)
- MMP9 (matrix metallopeptidase 9)
- TIMP2 (TIMP metallopeptidase inhibitor 2)

Study: PMC8168470, GSE50096
